HEART PRIMORDIUM
Homo sapiens, Enrichr library TISSUES Curated 2025

Set type: genes or proteins expressed in a tissue or cell type
Resource: https://tissues.jensenlab.org/Search

Genes (9):
SMIM29, ZNF322, MED29, TRIM45, ZNF383, KLHL31, ZNF480, HAND2, ZNF382
